Organism: Homo sapiens
Source: MSigDB C2, Enrichment Map gene sets

Genes (24):
- AGTR2 (angiotensin II receptor type 2)
- CALM1 (calmodulin 1)
- CDK5 (cyclin dependent kinase 5)
- F2 (coagulation factor II, thrombin)
- FYN (FYN proto-oncogene, Src family tyrosine kinase)
- GNA11 (G protein subunit alpha 11)
- GRB2 (growth factor receptor bound protein 2)
- HRAS (HRas proto-oncogene, GTPase)
- KNG1 (kininogen 1)
- MAP2K1 (mitogen-activated protein kinase kinase 1)
- MAP2K2 (mitogen-activated protein kinase kinase 2)
- MAPK1 (mitogen-activated protein kinase 1)
- MAPK14 (mitogen-activated protein kinase 14)
- MAPK3 (mitogen-activated protein kinase 3)
- MAPK8 (mitogen-activated protein kinase 8)
- PLCG1 (phospholipase C gamma 1)
- PRKCA (protein kinase C alpha)
- PRKCB (protein kinase C beta)
- PTK2B (protein tyrosine kinase 2 beta)
- RAF1 (Raf-1 proto-oncogene, serine/threonine kinase)
- SHC1 (SHC adaptor protein 1)
- SOS1 (SOS Ras/Rac guanine nucleotide exchange factor 1)
- STAT1 (signal transducer and activator of transcription 1)
- STAT3 (signal transducer and activator of transcription 3)

Pathway: BIOCARTA_BIOPEPTIDES_PATHWAY
